Phenotype: osmotic stress resistance: decreased (sodium chloride)
Species: Saccharomyces cerevisiae S288C
Database: Saccharomyces Genome Database phenotype annotations
Parent terms: is a osmotic stress resistance: decreased

Genes whose perturbation gives this phenotype (27):
- TRK2 (Trk2p): null, classical genetics PMID:33640956
- SPT20 (Spt20p): null, classical genetics PMID:17403898
- YCR087C-A (uncharacterized protein): reduction of function, systematic mutation set PMID:34663920
- LSP1 (lipid-binding protein LSP1): reduction of function, systematic mutation set PMID:34663920
- GCN4 (amino acid starvation-responsive transcription factor GCN4): null, classical genetics PMID:27956494; overexpression, classical genetics, overexpressed GCN4 under MET17 promoter PMID:27956494
- HOG1 (mitogen-activated protein kinase HOG1): null, classical genetics PMID:21912603; null, classical genetics PMID:31772124; reduction of function, systematic mutation set PMID:34663920
- CHD1 (chromatin-remodeling ATPase CHD1): reduction of function, systematic mutation set PMID:34663920
- PIL1 (lipid-binding protein PIL1): reduction of function, systematic mutation set PMID:34663920
- NGG1 (histone acetyltransferase NGG1): null, classical genetics PMID:17403898
- HFI1 (Hfi1p): null, classical genetics PMID:17403898
- TRK1 (Trk1p): null, classical genetics PMID:33640956
- SPT7 (SAGA histone acetyltransferase complex subunit SPT7): null, classical genetics PMID:17403898
- BIM1 (microtubule-binding protein BIM1): reduction of function, systematic mutation set PMID:34663920
- SNF1 (AMP-activated serine/threonine-protein kinase catalytic subunit SNF1): reduction of function, systematic mutation set PMID:34663920
- SPT3 (transcriptional regulator SPT3): null, classical genetics PMID:17403898
- MSN4 (stress-responsive transcriptional activator MSN4): reduction of function, systematic mutation set PMID:34663920
- TAF14 (TATA-binding protein-associated factor TAF14): null, classical genetics PMID:16648643
- NMD5 (Nmd5p): null, classical genetics PMID:17020589
- YNL040C-A (uncharacterized protein): null, classical genetics PMID:37164009
- RPS27B (40S ribosomal protein eS27 RPS27B): null, classical genetics PMID:21912603
- SPT8 (SAGA complex subunit SPT8): null, classical genetics PMID:17403898
- YMR253C (uncharacterized protein): null, classical genetics, YPD PMID:35278139
- SLA1 (cytoskeletal protein-binding protein SLA1): reduction of function, systematic mutation set PMID:34663920
- SSK2 (mitogen-activated protein kinase kinase kinase SSK2): reduction of function, systematic mutation set PMID:34663920
- SCH9 (serine/threonine protein kinase SCH9): null, classical genetics PMID:27956494
- YDL204W-A (uncharacterized protein): null, classical genetics PMID:37164009
- PCP1 (rhomboid protease PCP1): null, classical genetics PMID:21912603
